# regulation of lamellipodium morphogenesis

Organism: Homo sapiens
Source: Harmonizome dataset GO Biological Process Annotations 2023
Set type: biological process
Association: gene-biological process associations from curated gene annotations
Measurement: association by literature curation

Any process that modulates the frequency, rate or extent of lamellipodium morphogenesis. (Gene Ontology, GO_2000392)

Genes (11):
- PDPN (podoplanin)
- SRC (SRC proto-oncogene, non-receptor tyrosine kinase)
- CORO1C (coronin 1C)
- VIL1 (villin 1)
- RREB1 (ras responsive element binding protein 1)
- CORO1B (coronin 1B)
- KANK1 (KN motif and ankyrin repeat domains 1)
- ARPIN (actin related protein 2/3 complex inhibitor)
- ARHGEF7 (Rho guanine nucleotide exchange factor 7)
- CD44 (CD44 molecule (IN blood group))
- ENPP2 (ectonucleotide pyrophosphatase/phosphodiesterase 2)

Link: http://amigo.geneontology.org/amigo/term/GO_2000392
